Phenotype: Cerebral vasculitis
Species: Homo sapiens
Database: Human Phenotype Ontology gene annotations
Description: Inflammation of the blood vessels within the brain.
Identifier: HP:0005318
Parent terms: is a Vasculitis by anatomical site; is a Abnormal cerebral vascular morphology

Genes with this phenotype in their diseases (3):
- PNP (purine nucleoside phosphorylase): purine nucleoside phosphorylase deficiency (OMIM:613179)
- DOCK8 (dedicator of cytokinesis 8): combined immunodeficiency due to DOCK8 deficiency (OMIM:243700)
- POLR3F (RNA polymerase III subunit F): immunodeficiency 101 (varicella zoster virus-specific) (OMIM:619872, 2/2)
